GO term: positive regulation of mitochondrial depolarization
Species: Macaca mulatta
Database: Gene Ontology annotations
Description: Any process that activates, maintains or increases the frequency, rate or extent of the change in the membrane potential of the mitochondria from negative to positive.
Identifier: GO:0051901
Synonyms: up regulation of mitochondrial depolarization; up-regulation of mitochondrial depolarization; upregulation of mitochondrial depolarization
Parent terms: is a regulation of mitochondrial depolarization; is a positive regulation of membrane depolarization
Regulates: positively regulates mitochondrial depolarization
Aspect: biological process
Evidence codes: IBA biological aspect of ancestor; IEA electronic annotation; ISS sequence or structural similarity

Genes annotated directly (2):
- MLLT11 (MLLT11 transcription factor 7 cofactor): involved in, IBA; ISS
- MYOC (myocilin): involved in, IEA
